Organism: Danio rerio
Source: FishEnrichr library GO Molecular Function 2018
Set type: genes annotated to a Gene Ontology molecular function

Genes (11):
apex1, apex2, aplf, hmga1b, hmga2, neil1, neil3, nthl1, rps3, si:ch1073-147h9, si:ch211-141o9

Gene set: DNA-(apurinic or apyrimidinic site) lyase activity (GO:0003906)
